Organism: Mus musculus
Source: Mouse Genome Informatics, Mammalian Phenotype annotations of single-gene genotypes

Genes whose perturbation gives this phenotype (1):
- Sema3e (sema domain, immunoglobulin domain (Ig), short basic domain, secreted, (semaphorin) 3E): Sema3e<Gt(OST204387)Lex>/Sema3e<Gt(OST204387)Lex>

Phenotype: Bergmeister's papilla
a posterior remnant of the fetal hyaloid artery that arises from the center of the optic disc and consists of a small tuft of fibrous tissue
Identifier: MP:0012539
Synonyms: epipapillary veil
Parent terms: is a persistent hyaloid artery
